Organism: Canis lupus familiaris
Source: Gene Ontology annotations
Aspect: biological process
Evidence codes: IEA electronic annotation; ISS sequence or structural similarity

Genes annotated directly (3):
- GLTP: involved in, IEA
- CLN3 (CLN3 lysosomal/endosomal transmembrane protein, battenin): involved in, IEA; ISS
- PLEKHA8 (pleckstrin homology domain containing A8): involved in, IEA

Further genes annotated to more specific terms (2):
PSAP, RFT1

GO term: glycolipid transport
The directed movement of glycolipids, compounds containing (usually) 1-4 linked monosaccharide residues joined by a glycosyl linkage to a lipid, into, out of or within a cell, or between cells, by means of some agent such as a transporter or pore.
Identifier: GO:0046836
Parent terms: is a lipid transport; is a carbohydrate derivative transport
Child terms with annotated genes: glycolipid translocation (1); ganglioside GM1 transport to membrane (1)
